# cfa-miR-135a-5p

Organism: Canis lupus familiaris
Source: miRDB v6.0
Method: targets predicted by MirTarget, scored from 50 to 100; a score above 80 is most likely real

Predicted targets, score 80 to 90 (77):
FGF11 BMAL1 TESMIN APLF LZIC PGAM1 NADK2 CAAP1 SDCBP FRMPD4 ROBO1 GLT6D1 SCN2B ZCCHC14 PEX11A JAK2 ATG14 SMIM15 BMPER KHDRBS3 ANXA7 ZNRF3 CORO2A ELK3 PHLDB2
SLC12A6 ARL9 BNIP1 ORC5 TEFM IP6K3 TSTD2 VAMP2 RSPO2 SSR2 TP63 LONRF1 KCND1 PBK ZNF461 KCNAB3 ADO C4H1orf198 MBOAT1 FOXN2 CHMP4B ZNF518A SLCO5A1 PTPN3 SNX16
ERGIC2 PIK3R2 LOC607729 BOLL ACVR1B KALRN NXPH1 ENTPD7 CPLX2 TGDS GSK3B NFATC1 CADM3 ELOVL6 MAN1A1 SLC24A2 CASP8AP2 MYPOP HMBOX1 RNF43 SYT3 GK5 SLC25A5 MTSS1 SERAC1
ZNF662 CAP2

Predicted targets, score 90 to 100 (19):
BRWD1, C1H18orf54, CHSY1, CPLX1, DAG1, EBF1, FYB2, HPS5, KCNJ6, KIF3B, LZTS1, MOB1B, PPM1E, RASAL2, RGL1, SMIM13, TOPORS, USP15, ZBTB35

Transcript models since retired from RefSeq, score 80 or more (187):
XM_003434511, XM_003434969, XM_003434970, XM_003434973, XM_003639537, XM_003639610, XM_005615289, XM_005615387, XM_005615388, XM_005615683, XM_005616231, XM_005617209, XM_005617469, XM_005618172, XM_005618830, XM_005618831, XM_005619188, XM_005619513, XM_005619514, XM_005619515, XM_005620247, XM_005620248, XM_005620586, XM_005621128, XM_005621187,
XM_005621188, XM_005621189, XM_005621190, XM_005621714, XM_005621729, XM_005622390, XM_005622391, XM_005622392, XM_005622393, XM_005622394, XM_005622396, XM_005622974, XM_005624958, XM_005625570, XM_005625690, XM_005625691, XM_005625693, XM_005625694, XM_005626910, XM_005626911, XM_005627034, XM_005627035, XM_005627037, XM_005627039, XM_005627725,
XM_005627870, XM_005628830, XM_005628831, XM_005629180, XM_005629929, XM_005631023, XM_005631383, XM_005631384, XM_005631386, XM_005631391, XM_005631392, XM_005632318, XM_005632319, XM_005633683, XM_005633685, XM_005633686, XM_005633688, XM_005633733, XM_005633757, XM_005634318, XM_005634319, XM_005634320, XM_005635660, XM_005635768, XM_005636401,
XM_005638127, XM_005638751, XM_005638752, XM_005639576, XM_005639577, XM_005639578, XM_005639579, XM_005639580, XM_005639829, XM_005639830, XM_005640065, XM_005640370, XM_005640371, XM_005640827, XM_014106735, XM_014107182, XM_014107183, XM_014107184, XM_014107589, XM_014108042, XM_014108309, XM_014108589, XM_014108590, XM_014108704, XM_014109247,
XM_014109248, XM_014109308, XM_014109415, XM_014109750, XM_014109751, XM_014109752, XM_014109753, XM_014109754, XM_014109756, XM_014109779, XM_014110199, XM_014110200, XM_014110201, XM_014110635, XM_014110822, XM_014111256, XM_014111739, XM_014111995, XM_014113492, XM_014113532, XM_014113922, XM_014114706, XM_014114989, XM_014114992, XM_014115114,
XM_014115115, XM_014115116, XM_014115117, XM_014115484, XM_014115659, XM_014115662, XM_014115664, XM_014116237, XM_014116483, XM_014116697, XM_014116700, XM_014116701, XM_014116703, XM_014116950, XM_014117079, XM_014117248, XM_014117444, XM_014117832, XM_014118027, XM_014118028, XM_014118373, XM_014118374, XM_014118693, XM_014118694, XM_014118870,
XM_014118915, XM_014119203, XM_014119229, XM_014119440, XM_014119441, XM_014119548, XM_014120231, XM_014120468, XM_014120777, XM_014120856, XM_014121354, XM_014122611, XM_014122612, XM_014122613, XM_014122614, XM_534537, XM_535270, XM_537975, XM_541226, XM_544664, XM_544814, XM_546292, XM_546818, XM_547425, XM_547668,
XM_548338, XM_843366, XM_845243, XM_846410, XM_846516, XM_848259, XM_849086, XM_849480, XM_858670, XM_858757, XM_859725, XM_859741
